Organism: Mus musculus
Source: miEAA, miRTarBase mature

microRNAs (10):
mmu-miR-1195, mmu-miR-201-5p, mmu-miR-298-5p, mmu-miR-3089-5p, mmu-miR-3471, mmu-miR-363-5p, mmu-miR-665-3p, mmu-miR-706, mmu-miR-709, mmu-miR-804

microRNA set: 9930104L06Rik
